Organism: Drosophila melanogaster
Source: Gene Ontology annotations
Aspect: molecular function
Evidence codes: IBA biological aspect of ancestor; IEA electronic annotation; IMP mutant phenotype

Genes annotated directly (1):
- Su(var)3-3 (Suppressor of variegation 3-3): enables, IMP PMID:17462898; IEA; IBA

GO term: FAD-dependent H3K4me/H3K4me3 demethylase activity
Catalysis of the removal of a methyl group from a di- or a monomethyl-lysine residue at position 4 of the histone H3 protein. This is a flavin adenine dinucleotide (FAD)-dependent amine oxidation reaction.
Identifier: GO:0140682
Synonyms: histone H3-di/monomethyl-lysine-4 FAD-dependent demethylase activity
Parent terms: is a oxidoreductase activity, acting on paired donors, with incorporation or reduction of molecular oxygen; is a histone H3K4 demethylase activity
